SHB
Homo sapiens, Harmonizome dataset Pathway Commons Protein-Protein Interactions

Src homology 2 domain containing adaptor protein B.  (NCBI Entrez Gene Database, 6461)

Link: http://www.ncbi.nlm.nih.gov/gene/6461
Set type: interacting protein
Association: protein-protein associations from low-throughput or high-throughput protein-protein interaction data
Measurement: association by data aggregation

Genes (497):
ABL1, ABR, ACAP2, ACOT11, ACTN4, ADAM10, ADRM1, AGK, AHNAK, AIDA, AKT1S1, ANKRD11, ANXA1, ANXA11, ANXA2, ANXA3, ANXA4, ANXA5, ANXA6, ANXA7, ANXA9, AP1G1, AP1M2, AP2A1, AP2B1,
AP3D1, AR, ARAP1, ARCN1, ARF1, ARF4, ARHGAP35, ARHGAP8, ARHGEF10L, ARL1, ARL2, ARL6IP1, ARL8A, ASAH1, ASPSCR1, ATG5, ATG7, ATM, ATP6V0C, ATP6V0D1, ATP6V1A, ATP6V1B2, ATP6V1C1, ATP6V1C2, ATP6V1D,
ATP6V1E1, ATP6V1G1, ATP6V1H, BAZ1A, BAZ1B, BCAP29, BCAP31, BCAR1, BCCIP, BET1, BIN1, BLOC1S5, BLOC1S6, CAB39, CACYBP, CADPS2, CALR, CANX, CASK, CCDC50, CCND1, CDC42, CDC42BPB, CDC5L, CDIPT,
CDK1, CDK4, CDK5, CENPV, CFL1, CHD3, CHD4, CHMP1A, CHMP1B, CHMP2A, CHMP5, CHP1, CISD2, CKAP5, CLTA, CLTC, CNN2, CNPY3, COG3, COG4, COMMD3, COPB1, COPB2, COPE, COPG1,
COPZ1, CPNE1, CPNE3, CRK, CSNK1A1, CSNK2A2, CTNNB1, CTNND1, DCTN2, DCTN3, DGKK, DGKQ, DIAPH1, DIDO1, DNM2, DNMBP, DOCK1, DOCK5, DOCK6, DST, DUSP3, DYNC1H1, DYNC1I2, DYNC1LI2, ECSIT,
EHD1, EHD4, EIF2B1, EIF2B2, EIF2B3, EIF2B4, EIF2B5, EIF2D, ELMO3, EPB41L2, EPHA2, EPS8, EPS8L2, EPS8L3, ERGIC1, ERGIC3, ERLIN1, ERLIN2, EXOC1, EXOC2, EXOC3, EXOC4, EXOC5, EXOC6, EXOC7,
EXOC8, FGD4, FGFR1, FLNB, FLOT1, FNBP1L, FRMPD3, GAA, GBF1, GDI2, GIGYF2, GLYR1, GNA11, GNAI1, GNAI2, GNAI3, GNAS, GNB1, GOLIM4, GOLPH3, GOPC, GOSR1, GOSR2, GPRC5A, GRAP2,
GRB2, GRIPAP1, GSK3B, HCFC1, HGS, HLA-C, HOOK1, HSPA1B, HTT, IL2RB, IL2RG, ILKAP, IPCEF1, IQGAP1, IQGAP2, IQGAP3, IST1, ITGAV, ITGB3, JAK1, JAK3, KDR, KIF1A, KIF20B, KIF2A,
KIF4A, KIF5B, KIFC1, KIT, KLC1, KLC2, KLC4, LAMP1, LAMTOR5, LAT, LCP2, LGMN, LGR5, LIN7C, LMO7, LRCH4, LRP10, MAD2L1, MAP2K3, MAP2K4, MAPK1, MAPK14, MAPK3, MAPK7, MAPK8,
MAPK8IP3, MAPKAPK3, MAPRE1, MARK2, MCM2, MET, MOSPD2, MTOR, MVP, MYH9, MYO7B, MYOF, NAPG, NCAPG, NIBAN2, NRAS, NRBP1, NSF, NSMCE3, NUDC, NUP50, OSBP, OSBPL10, PDCD4, PDCD6,
PDCD6IP, PDGFRA, PDGFRB, PDS5A, PDS5B, PGAM5, PHB1, PHB2, PIK3C2B, PIK3R1, PIN1, PITPNA, PITPNB, PKN2, PLA2G4A, PLA2G4B, PLCG1, PLEC, PLEK2, PLEKHA2, PLEKHA5, PLEKHA7, PLEKHF2, PLEKHG3, PLEKHH1,
PLIN3, PLS1, PPM1A, PPP1CA, PPP1CB, PPP1R7, PPP1R9B, PPP2CA, PPP4R3A, PPP5C, PRAF2, PRKAB1, PRKAG1, PRKAR2A, PRKCD, PRKDC, PSEN1, PTK2, PTK2B, PTP4A1, PTPN1, PXN, RAB10, RAB11B, RAB13,
RAB14, RAB17, RAB18, RAB19, RAB1A, RAB21, RAB23, RAB2A, RAB33B, RAB35, RAB3GAP1, RAB43, RAB5A, RAB5B, RAB5C, RAB6A, RAB7A, RAB8A, RAB9A, RABAC1, RABEP1, RABL3, RABL6, RAC1, RACGAP1,
RACK1, RALA, RALB, RAN, RANBP1, RANBP17, RANGAP1, RAP1A, RAP1GDS1, RAP2B, RAPGEF4, RASL11A, RBX1, RHEB, RHOA, RHOT1, RHOT2, RIF1, RIMS1, RINT1, RMND1, ROCK1, ROCK2, RPS6KA5, RRAS2,
RSF1, RSU1, RTN3, SACM1L, SAR1A, SCAMP1, SCAMP2, SCAMP3, SCARB2, SCFD1, SCFD2, SCP2, SDF4, SEC22B, SEC23A, SEC31A, SEC61A1, SEC61B, SEL1L, SEPTIN10, SEPTIN11, SEPTIN14, SEPTIN2, SEPTIN7, SEPTIN8,
SEPTIN9, SFT2D3, SGK3, SIGMAR1, SKP1, SLC25A33, SLC30A9, SLC39A1, SMAD2, SMAD4, SMC1A, SMC2, SMC3, SMC4, SNAP23, SNF8, SNPH, SNX1, SNX12, SNX13, SNX14, SNX2, SNX3, SNX4, SNX5,
SPECC1L, SPTBN1, SRC, STAG1, STAM, STAMBPL1, STARD10, STARD5, STAT1, STAT3, STEAP3, STOML2, STX12, STX16, STX17, STX18, STX3, STX4, STX5, STXBP2, STXBP3, SWAP70, SYK, SYNE2, SYNJ2BP,
TAGLN2, TAP1, TAP2, TBC1D4, TEC, TFRC, TJP1, TJP2, TLN1, TLN2, TM9SF1, TMED10, TNFAIP8, TOM1, TP53BP2, TPX2, TRAPPC3, TRAPPC4, TRIM24, TRIM28, TRRAP, TXLNA, TXLNG, UCHL3, UHRF1,
ULK3, UNC93B1, URGCP, USE1, USH1C, USP8, USP9X, VAC14, VAMP3, VAMP7, VAMP8, VAPA, VAPB, VASP, VAV1, VAV2, VAV3, VEGFA, VIPAS39, VPS16, VPS18, VPS25, VPS26A, VPS28, VPS29,
VPS33A, VPS33B, VPS35, VPS36, VPS37B, VPS4A, VPS4B, VPS51, VTA1, VTI1A, WASF2, WASHC2A, WASL, XPO4, XPO7, XPOT, ZAP70, ZFPL1, ZFYVE1, ZW10, ZWILCH, ZWINT
